Organism: Homo sapiens
Source: miEAA, GO Annotations indirect mature

microRNAs (21):
- hsa-miR-1249-5p
- hsa-miR-149-3p
- hsa-miR-4462
- hsa-miR-4510
- hsa-miR-4723-5p
- hsa-miR-4728-5p
- hsa-miR-5698
- hsa-miR-602
- hsa-miR-6127
- hsa-miR-6129
- hsa-miR-6130
- hsa-miR-6133
- hsa-miR-6731-5p
- hsa-miR-6760-5p
- hsa-miR-6783-5p
- hsa-miR-6785-5p
- hsa-miR-6797-5p
- hsa-miR-6870-5p
- hsa-miR-6883-5p
- hsa-miR-7111-5p
- hsa-miR-8085

microRNA set: epididymosome (GO:0098875)
